Nfic
Mus musculus, miEAA, miRTarBase mature

microRNAs (7):
mmu-miR-124-3p, mmu-miR-129-5p, mmu-miR-150-5p, mmu-miR-5127, mmu-miR-547-3p, mmu-miR-654-5p, mmu-miR-876-5p
